# Eosinophil nuclear hypersegmentation

Organism: Homo sapiens
Source: Human Phenotype Ontology gene annotations

An excessive division of the lobes of the nucleus of eosinophils. Eosinophils with more than two nuclear lobes are commonly regarded as hypersegmented, because seventy to ninety percent of peripheral blood eosinophils have two nuclear lobes.

Genes with this phenotype in their diseases (1):
- EPX (eosinophil peroxidase): eosinophil peroxidase deficiency (OMIM:261500, 1/1)

Identifier: HP:0034253
Parent terms: is a Abnormal eosinophil morphology
